Organism: Homo sapiens
Source: Alliance of Genome Resources disease annotations
Evidence codes: IAGP association of genotype and phenotype; IEA electronic annotation

Associated genes (3):
- MTM1 (myotubularin 1): implicated via orthology, IEA based on mtm (Dme)
- MTMR1 (myotubularin related protein 1): implicated via orthology, IEA based on mtm (Dme)
- MTMR2 (myotubularin related protein 2): implicated via orthology, IEA based on Mtmr2 (Mmu), mtm (Dme) | implicated, IAGP

Disease: Charcot-Marie-Tooth disease type 4B1
A Charcot-Marie-Tooth disease type 4 that has material basis in mutation in the gene encoding the myotubularin-related protein-2 (MTMR2).
Identifier: DOID:0110191
Synonyms: autosomal recessive Charcot-Marie-Tooth disease with focally folded myelin sheaths type 4B1; Charcot-Marie-Tooth disease, demyelinating, type 4B1; Charcot-Marie-Tooth disease, type 4B; Charcot-Marie-Tooth neuropathy, type 4B1; CMT4B; CMT4B1
Parent terms: is a Charcot-Marie-Tooth disease type 4; is a autosomal recessive disease
